Organism: Homo sapiens
Source: Probes & Drugs

Targets (4):
- EGFR (epidermal growth factor receptor): biochemical pActivity 7.17
- ERBB2 (erb-b2 receptor tyrosine kinase 2): biochemical pActivity 6.51
- PIK3CG (phosphatidylinositol-4,5-bisphosphate 3-kinase catalytic subunit gamma): inhibitor; biochemical pActivity 5.91
- RIPK2 (receptor interacting serine/threonine kinase 2): inhibitor; biochemical pActivity 5.96

Compound: GI261520A
